# Xeroderma pigmentosum

Organism: Homo sapiens
Source: Enrichr library Rare Diseases GeneRIF ARCHS4 Predictions
Set type: genes associated with a disease
Resource: https://www.ncbi.nlm.nih.gov/gene/about-generif

Genes (200):
SSRP1, NUP210, LIG1, CDC20, ARHGAP11A, TICRR, RCC1, AURKB, POLD1, MTHFD1, CDCA2, ANAPC1, NOLC1, XPO5, TMPO, SUPT16H, DEPDC1, LMNB2, RRM2, XRCC5, KIF11, POLE, CDC45, NCAPG, MYBBP1A,
E2F8, SPAG5, KNTC1, KPNB1, CDCA8, ABCE1, NEMP1, IPO4, TFDP1, SMC1A, PPM1G, PCNA, PAICS, TCF19, MCM8, KIFC1, EXO1, IPO5, LMNB1, ASPM, TPX2, DHFR, NCAPD3, CCNF, MELK,
CCNB1, MASTL, RRM1, SF3B3, KIF23, GINS1, KIF15, NCAPD2, KIF2C, IQGAP3, SKA3, HASPIN, PRC1, TSR1, IARS1, DARS2, G3BP1, TYMS, BLM, TRAP1, FEN1, MCM3, SNRPB, BUB1B, BIRC5,
ZWINT, RAD54L, MYBL2, MCM2, CDCA7, GART, AHCY, MCM7, E2F1, RRP1B, BRCA2, CCNA2, NSD2, PA2G4, RUMY4, RAD18, HJURP, SAE1, DHX37, DNAJC9, CDCA5, NDC1, NUSAP1, CHAF1A, NCAPG2,
CDC6, GCN1, NUP205, ZNF367, CCT6A, DIAPH3, TIMELESS, MCM10, STIL, LRPPRC, BUB1, SRPK1, DTL, SHCBP1, EIF3B, CAD, PKMYT1, PLK4, PRKDC, EIF4G1, RACGAP1, PPIA, HSPD1, TACC3, RFC5,
INCENP, DDX21, ALYREF, POLA1, TRIM28, KIF14, NONO, KIF20A, CDC25A, HEATR1, CCT3, TRIP13, TOP2A, TONSL, TK1, NUP188, CCT7, RAN, SMC4, FBXO5, UNG, CLSPN, POLA2, DKC1, ORC1,
RAD51AP1, UHRF1, NOP14, CDK2, CCT4, NUP155, XPO1, BRCA1, MAD2L1, NCAPH, CENPU, ILF3, MKI67, RFWD3, RFC3, CCT5, FANCI, TTF2, ECT2, CIP2A, TOPBP1, PFAS, CSE1L, SERBP1, HNRNPF,
IMPDH2, CNOT1, SMC2, FOXM1, SRSF1, MYO19, MCM5, MCM4, KIF22, HNRNPU, TARS1, PLK1, PTBP1, RCC2, DHX9, GINS2, SYNCRIP, ESPL1, KIF4A, NUP153, PARP1, CTPS1, DDX11, WDHD1, ATAD2
